Parakeratosis
Rattus norvegicus, Rat Genome Database disease ontology annotations

Persistence of the nuclei of the keratinocytes into the stratum corneum of the skin. This is a normal state only in the epithelium of true mucous membranes in the mouth and vagina. (Dorland, 27th ed)

Identifier: DOID:9000954
Synonyms: Parakeratoses
Parent terms: is a keratosis
Evidence codes: IEP expression pattern; ISO sequence orthology

Genes annotated directly (3):
- Spink5 (serine peptidase inhibitor, Kazal type 5): ISO from ClinVar PMID:25741868
- Suv39h2 (SUV39H2 histone lysine methyltransferase): ISO from OMIA PMID:12662268
- Krt14 (keratin 14): IEP PMID:15809047
